Set: hsa-miR-4662b
Species: Homo sapiens
Database: Harmonizome dataset TargetScan Predicted Nonconserved microRNA Targets
Link: http://www.targetscan.org/cgi-bin/targetscan/vert_70/targetscan.cgi?mirg=hsa-miR-4662b
Set type: microRNA
Association: target gene-microRNA associations predicted using nonconserved miRNA seed sequences
Measurement: association by computational motif search

Genes (511):
GFOD1 CSN1S1 WDR83 DHFR DEFB132 SH3BGR PABIR3 PTPRQ COL1A2 BTBD18 OSBPL11 NOXRED1 USP47 SH3BP2 LRFN5 TSPAN32 LYSMD2 SCAPER FCAR C9orf72 FBXW8 MINPP1 PIGW SPAM1 EIF4E
PCDHB2 COPG1 MUC15 SNTN CETN3 ZNF582 ZFP64 L3MBTL4 REV1 MMP8 CDC23 CASR UBXN8 TMEM65 UBR2 SLC9B2 FAM180A ZC3H4 GLT6D1 CDH10 KIF18A UTS2 MAOA BBS7 DYDC2
ZNF134 EFHC2 KLK15 CNTF GYS2 CA3 IL2RA ATOSB UNC93A TCFL5 SLC7A14 WSCD2 SLC20A1 SELENOV BTN3A1 CTSC FNDC7 SLC16A1 RHOBTB1 RELL1 APOO ARID3B WEE1 ZDHHC15 HSPA1A
PCNX4 DISC1 ZNF200 CNOT1 RBFA RUFY1 NEMP1 TMEM69 PPEF1 CENPK GLRB PLCL1 NR2C1 HPS5 FFAR4 SPAG8 NFKBIB OPRM1 EMB ZNF347 RIC8A RTN3 RNF170 FBXO27 TRUB1
HSPA5 TFG FLT1 TOMM22 XYLB ATP6V0A2 ARHGEF12 UBE2A CENPN RNF5 XKR9 SRSF7 ANXA8L1 DCBLD2 CD8B DLD CCNH LRIG1 ISX ANXA8 DNAH5 ANGEL2 TMEM80 POLI FN3KRP
MSRB1 MTHFS VEZT TRPC5 PRPH2 ANKRD50 ANO6 GOLGA6L1 ST20-MTHFS GOLGA6L6 GBP3 MAN2A1 PTPN12 PTPRD ERCC1 GUCY2C HIBADH MYC ATF7 CISD1 ACTL6A RIPOR2 ZNF662 ZNF587B TRIP11
VSIG10L CYFIP2 RBM3 ZNF705A TRPA1 NEDD9 SENP1 EIF1AX GATAD1 KDM3A KCNMB2 WDR72 HEPHL1 RIMOC1 PTGIS CDK2AP1 DCAF12L1 KLHL7 VPS29 LPCAT2 CZIB ZNF547 PTH2 CENPO ZNF24
CCSER2 MFAP5 PRSS23 HOMEZ TRAPPC8 TSPAN14 CD24 RNF169 FNBP1L RHOH KBTBD8 CTXN2 PSG7 MLEC DUSP11 TRIM5 MED14 CYCS TANGO6 CAPN6 MTPAP ERC1 NFIB ZNF202 LAPTM4A
INIP SLC24A1 GABBR1 FPGT NMNAT2 GAREM1 CELF1 PELO QSER1 EPB41L4A FTMT HSD17B11 FBXL13 TAFA4 LTV1 HS3ST3A1 TMX4 RBM47 MYORG SUGCT ZMYM3 SLC25A32 PPM1A YPEL5 IFT70A
TRPV6 RAPH1 FBLN1 PER2 TBC1D5 NT5E ZNF696 TRIM2 TXNL4B BORCS7 RPS23 DRD1 NUF2 MAGEE1 PTPRN2 TMEM50B CDC50B SPDYA GDPD1 DNAJC5B SLC22A2 ALG9 STAR RNLS MUC17
POU2F1 CDH17 NME9 TFF2 MLLT3 TMEM263 ANAPC16 PHF3 ATP6V1G1 AZI2 EHBP1 TOP1 TRIM32 UBE2V2 CDY1B MON2 RAB4A SIK3 CNTNAP3B SP110 ATP5PB YTHDC2 LEPR DDX47 LIFR
RASAL3 MOAP1 KRTAP9-9 KRTAP9-3 SPRYD4 RABL3 FAM149A CDY1 APLNR ABCA3 RASA1 H3-5 TTPAL NAT1 ZNF480 TPH2 ITGAD INMT ASTN1 TPK1 ACTR8 USH2A IL2RB GARNL3 PRNP
MOXD1 KRTAP17-1 ABCC5 THEM4 CYP2C9 HLA-DQA1 NRG1 NPY1R OSBPL6 JPH1 FBXO22 SMU1 LAMP5 VPS33B VCPIP1 SYT13 CXCL8 F9 EDN3 MAK16 TLR8 HPGD B3GNT3 IKBKG PSMD5
CLDN6 APOBR TIMM21 SEL1L KIR2DL4 LZTFL1 DIAPH3 MAN1A1 TRPS1 STARD13 RNF40 ATP6V0E1 MAGEA11 PCDH15 HRH1 GCFC2 NFE2L3 MATN1 NETO1 CYBB SCGB1D1 VPS4A LEPROTL1 SEMA3C GTF2H3
ELP5 KATNAL1 HERPUD2 PBX2 SLFN5 AMPD2 GPX8 FAXDC2 SFTA3 DYNC2H1 LAMP3 SLC8A3 SUPT5H IHH SLC34A2 ZNF562 TIMM44 RNF38 ATP6V1B2 SMIM8 NAA40 NTRK2 TACR1 OLR1 CYSLTR2
HDX XPC PCBP2 DIO1 CACNB1 RECQL MTMR4 LNPEP CLEC17A HSPA4L SPIN3 KDELR3 ZNF398 ASB4 HOXA2 ARL4C TBX18 NRP2 RALYL OR4K1 ZC3H11A C1orf174 REV3L RIOK2 SAMD8
ZNF488 STRN EZR VWA3B TRMT1L PPP2R2C SLC6A16 PRMT2 PLAC8 PAXBP1 ESR1 ZFP42 CLDN16 TSLP FARP1 KIRREL2 EPM2AIP1 KCTD9 PGBD2 TPR ALDH8A1 ADGRF5 MKX AIPL1 PKP4
BMP2K KRT20 SOCS5 KRTAP7-1 ITPKC DPY19L3 CHRNA2 SLC26A7 PPCS AKR1C2 ZNF142 CPNE3 GPRASP3 AFF2 DUSP19 VPS13A SH3KBP1 TMEM216 ST6GALNAC3 ZC3H15 ABCA5 CEPT1 BMERB1 SLC25A21 OPA3
ZNF805 AIF1L TRIM38 PRELID3A NAPG ZBTB14 GASK1B DDX19A IBA57 TAC3 C1QTNF7 TRERF1 RNF111 OAS2 UBXN1 NAAA TRAPPC13 MRPL9 KNCN TXNIP TIGIT CD96 PPM1K DNAJC5G ARMC10
PFN2 PRR27 NKX3-1 PEX5 BRWD1 GPX6 TMPO MBD1 ZWILCH MCMDC2 USP8 ZNF781 IER3IP1 UQCC6 MYO1F FOXD4L1 TOMM20 CCL16 CRACD RUFY2 YWHAG TATDN2 G3BP2 PRSS45P ARPC5L
ETS2 ACP7 TUFM SLC6A15 NCOA3 PDCD7 FOXD4 FSCB FAM120C TFEC ARHGAP28
